Organism: Homo sapiens
Source: DisGeNET, all sources
Class: Sign or Symptom

Score 0.1 to 0.3 (7):
ADGRB2, FA2H, SPG11, SPG7, TBCE, SELENOI, CPT1C

Score below 0.1, mostly text-mined (7):
CSF2, LAMC2, SLC2A1, HSP90B2P, AP4B1, NFU1, ATF7IP

Disease: Progressive spastic paraparesis
UMLS: C0747251
